Compound: USTILOXIN A
Species: Homo sapiens
Database: Probes & Drugs

Targets (15):
- TUBA1A (tubulin alpha 1a): biochemical pActivity 5.96
- TUBA1B (tubulin alpha 1b): biochemical pActivity 5.96
- TUBA1C (tubulin alpha 1c): biochemical pActivity 5.96
- TUBA3C (tubulin alpha 3c): biochemical pActivity 5.96
- TUBA3E (tubulin alpha 3e): biochemical pActivity 5.96
- TUBA4A (tubulin alpha 4a): biochemical pActivity 5.96
- TUBB (tubulin beta class I): biochemical pActivity 5.96
- TUBB1 (tubulin beta 1 class VI): biochemical pActivity 5.96
- TUBB2A (tubulin beta 2A class IIa): biochemical pActivity 5.96
- TUBB2B (tubulin beta 2B class IIb): biochemical pActivity 5.96
- TUBB3 (tubulin beta 3 class III): biochemical pActivity 5.96
- TUBB4A (tubulin beta 4A class IVa): biochemical pActivity 5.96
- TUBB4B (tubulin beta 4B class IVb): biochemical pActivity 5.96
- TUBB6 (tubulin beta 6 class V): biochemical pActivity 5.96
- TUBB8 (tubulin beta 8 class VIII): biochemical pActivity 5.96
